negative regulation of mitochondrial membrane potential
Gallus gallus, Gene Ontology annotations

Any process that stops, prevents, or reduces the frequency, rate or extent of establishment or extent of a mitochondrial membrane potential, the electric potential existing across any mitochondrial membrane arising from charges in the membrane itself and from the charges present in the media on either side of the membrane.

Identifier: GO:0010917
Synonyms: reduction of mitochondrial membrane potential
Parent terms: is a negative regulation of membrane potential; is a regulation of mitochondrial membrane potential
Aspect: biological process
Evidence codes: IEA electronic annotation

Genes annotated directly (3):
- RNF122 (ring finger protein 122): involved in, IEA
- ARL6IP5 (ADP ribosylation factor like GTPase 6 interacting protein 5): involved in, IEA
- PRELID1 (PRELI domain containing 1): involved in, IEA
